TBA (M244)
Homo sapiens, Blood transcription modules (Li and others, 2014)

Genes (13):
HTR6 LINC02716 NMRK2 ADCY8 TLE6 TRIM17 TTLL9 CAMK2N1 CES1P1 AVPR2 GNG8 ADCY1 LINC00334
